NOL4 (Homo sapiens): relations recorded in MSigDB transcription factor motif sets

NOL4 has its expression controlled by ALX1; ATF1; ATF2; ATF3; ATF4; ATF6; ATP12A; CDC5L; CEBPA; CREB1; CUX1; E2F1; E4F1; ESR1; GCM1; HSF1; HSF2; IL10; JUN; LEF1; MAZ; MEF2A; MEIS1; MSX1; MYOD1.
NOL4 has its expression controlled by MYOG; NF1; NHLH1; PAX3; PAX4; PAX8; POU2F1; RELA; REPIN1; RORA; RUNX2; SP1; SP3; SREBF1; SRF; STAT5A; TCF12; TCF3; TFAP4; TFCP2; TGIF1; TP53; TRAF4; VSX1; ZEB1.
NOL4 has its expression controlled by ZIC1; ZIC2.